NR3C2 (nuclear receptor subfamily 3 group C member 2)
Homo sapiens, ChEA3 tissue library, pancreas

Content: genes co-expressed with the factor in samples of this tissue

Co-expressed genes (300):
AKAP11, UBR3, VWA5A, AFTPH, NRCAM, KIF3B, PJA2, SYT11, KLHDC10, ZDHHC2, SNAP91, DNAJC6, TMOD2, MEGF9, SLC7A2, ZMYND11, STXBP5, GABRB3, MFSD6, HOOK1, FOXO1, ATP6V1B2, LONRF2, MGAT4A, ELAPOR1,
MTMR7, PARM1, RCAN3, ARHGEF12, GOLM2, PDZD8, ENPP4, SH3GL2, SEC24D, EPB41L3, MAP2, HCFC2, PEG3, INA, SLC22A15, CPNE3, TMEM178B, KIAA0319, RAB3GAP1, SIK2, TMED8, FNDC3A, TAPT1, ZHX1, TMX4,
PAM, PKD2, CLCN3, MTMR3, AMIGO1, NR3C1, PDE4DIP, PAPSS2, ZFYVE9, ABHD2, ARHGAP44, SMAD4, TUNAR, IDS, UFL1, GPR27, SYT4, FMN2, BLTP1, SCARB2, ENPP2, APC, KIDINS220, NOL4, WDR7,
DCTN4, PNMA2, RNF180, KCND3, KLHL2, MEF2A, UNC13A, CYB561D1, APBA1, ECPAS, BMI1, C6orf89, UNC79, RAPH1, MIGA1, FBXO3, KCNB2, SLC4A10, MYO1D, ENAM, SIK3, ST8SIA3, TNKS, ATP9A, CPEB4,
PPM1L, UBL3, NAP1L2, FEM1B, CREBL2, NEBL, SEC31A, STAM2, USP38, CCDC149, KIF13A, CLDN12, NAP1L3, PPM1E, NBEA, AFF4, JAK1, ATF6, NLGN1, SEPTIN3, NEXMIF, ZBTB41, ZFP3, GPRASP1, TRIQK,
GFPT1, NFASC, CHRNB2, FBXL17, CAPN7, RNF6, CERK, ATG2B, RAB3GAP2, NCKAP1, TNKS2, ANKEF1, TBC1D9, DCAF10, SYT13, TOM1L1, SOS2, ARFGEF3, SSR1, MAP7, SLC6A17, LMBRD2, FNIP2, RAB39B, MTMR6,
SLC2A13, CPD, RCAN2, DYNLL2, ARMCX4, ATP6V0A1, GLIS3, AFF1, SGPP2, TSPYL5, PCDHGA2, CPE, ANKH, GPRASP3, ZFP28, PPP3CB, DIRAS2, EPM2AIP1, LIG4, PPP2CB, TTC39A, PRRC1, MAP6, IL6ST, PGR,
WDFY3, PLCL2, COBLL1, DENND11, SCG2, CLOCK, TMEM132D, FAM47E-STBD1, PLCXD3, PAK3, CPEB3, TXNDC11, EIF4E3, MAP3K2, RAPGEF4, RYBP, RRAGD, SUSD6, NECAP1, GPR158, RADX, DNAJC3, NSF, NUDT12, SLC23A2,
HIPK1, ATP10D, ZNF252P, SUCO, VPS37A, TRIM2, CYP2U1, TTBK2, JAZF1, SOCS5, GGA2, BCL2L2, MARK1, KIF5C, KLHL42, G3BP2, HIPK3, CREB3L2, MEI4, ARL15, EPB41L4B, VAT1L, ATP8A1, XPR1, SMARCA2,
CDS2, HMGCLL1, SEMA6D, ARFGEF2, SPRYD3, XKR7, BICRAL, NBR1, SYBU, EFR3A, TMEM167B, ADCY1, PRDM4, RAB9B, PREPL, STXBP5L, PTPN3, SECISBP2L, PNMA8A, SEMA5A, TSHZ1, CSDE1, SHISAL1, ARNT2, HS6ST3,
USP34, PRUNE2, CERS6, EDEM3, ARCN1, SRPRA, ANKRD34C, ELL2, PGBD5, SCAMP5, RIN2, COG3, YPEL2, EFL1, MID2, MYO3A, RANBP6, GCG, COG6, WI2-1896O14.1, SERINC1, RP11-554D14.2, SEC22B, SORT1, VLDLR,
LIMCH1, PAFAH1B1, XBP1, PRKAR1A, SLC39A9, FAM135B, VPS54, KL, RPS6KA3, ACVR1, RAB3C, MAP3K15, PPP1CB, ARPP19, SAMD12, PLPPR4, LMBRD1, KLHL9, SGMS2, GCNT4, SCG3, KIAA0408, CLCN4, PABPC1P4, BPNT2
